MYCL (MYCL proto-oncogene, bHLH transcription factor)
Homo sapiens, ChEA3 tissue library, ovary

Content: genes co-expressed with the factor in samples of this tissue

Co-expressed genes (300):
PATJ, CHST9, ZNF704, PELI2, LTF, HOOK1, NPR1, KLHL24, LPP, GMNC, RP11-526I8.2, USP54, COL1A1, ATP10B, EFCAB14, CDH1, PHC3, XPR1, PRKCI, MBOAT1, PIK3R3, SFT2D2, ZBTB10, ZNF486, NUDT3,
UBN2, B3GALNT1, PLCG2, STXBP6, RASEF, DDR1, EHF, CYP4A27P, SYNE2, PIAS2, ASH1L, AGO3, ST6GAL1, CLIC5, AC000111.4, ESRP1, RP11-184J23.2, NYNRIN, SGCD, CP, RP5-926E3.1, NEFMP1, STON2, SLC34A2, PCDH7,
KMT2C, ERBB3, REST, DENND11, KIAA1328, ZNF354B, TRBV26, USP1, GPBP1L1, PTPRF, BLOC1S6, MSL2, NAALADL2, GRHL2, FAIM2, NNT, RIF1, DDX6, ETV6, RPAP2, PCSK5, ZYG11B, ZKSCAN1, GXYLT2, SYK,
RP11-129G17.2, TBL1XR1, ZNF623, ZBTB44, CEP70, ADAMTSL3, NOPCHAP1, AC000111.5, FRK, DDIT4L, SMAD2, ASS1, SLC33A1, MIPOL1, TRBV22-1, KCTD12, SP3, SERP1, TRAK1, SH3YL1, IL1RAP, MACF1, STEAP2, TXNDC16, MTND2P18,
NFIA, DCUN1D1, SACK1A, PGBD4P1, EIF4A2, TRBV23-1, TACR1, TRBV12-5, EIF2AP4, ZNF680, ZNF107, FAM228B, PIK3CB, BLTP3A, COL1A2, FLYWCH1P1, TRBV12-1, PEAK1, KB-1562D12.3, MTND2P20, ARL2BPP4, ADAMTS15, RP1-154J13.2, PAIP2B, STON1,
ARID2, FGFR2, SCAF11, MTND2P22, CTC-447K7.1, GALNT3, TRIM38, MTND5P23, HOMER2, MFN1, ARMC10, LPAR3, PHIP, MGAT4A, ZNF506, H2BC6, HIPK3, ABCD1P2, ZNF736, ATF7IP, IGF1, CBX1P5, MED15P7, OR9N1P, KDM7A,
BIRC6, PURB, RP11-68D16.2, TRBV7-5, SPINT2, TRBV10-1, AC074290.1, STAG2, ZNF519P1, DTX3L, PPFIBP1, ACTA2, AKAP9, APPL1, RP11-312A15.1, ZNF808, ADAR, TRBV5-5, TRBV6-8, F11R, CEP68, TMEM106B, SCNN1A, BSNDP1, TRBV17,
COL12A1, RBM12B, HAUS3, MYLIP, TNFSF10, NIPBL, ZNF264, MYSM1, COL6A3, IRF2BP2, COPB2, RLF, ADNP, ZNF250, COL5A1, KIAA1217, RP11-1E11.2, TC2N, MTND5P26, ZNF43, RNF150, AHR, PBX1, OR9A1P, SKIL,
PPM1A, MTCO1P8, EEF1B2P8, MORC4, ZNF800, SLC35A3, PCMTD2, CDKL5, PLEKHG1, QRSL1P1, TRBV21-1, FZD3, TP53INP1, CFTR, ZNF148, ABCC9, ASB3, XIAP, TMEM41A, ASTN2, KLHL14, SOD2, DOCK7, GTF2I, NSD1,
MTND1P24, HLA-DQA1, COL3A1, MTND5P24, ANKRD6, ZBTB37, ZNF460, RP11-611O2.6, TRBVB, TRBV6-9, YPEL1, MTND2P2, TBC1D8B, TRBV7-4, TRBV6-6, FAM241A, YIPF4, VN1R12P, GK5, ALDH5A1, GUSBP1, CCDC125, SCAI, AC019185.3, PARP9,
IFT70B, CREB3L4, PLEKHA3, RSBN1L, HPGD, PTH2R, MTCYBP15, PABPC1P12, TNS3, CTA-369K23.1, TRBV6-7, ZNF93, ZNF664, RP1-142F18.2, ZBTB41, RP11-744O11.2, MAP3K1, NEO1, CYP4A26P, PARP14, APOL4, SUDS3, PCMTD1, HBP1, ATP2B4,
MKRN1, RP11-375A20.1, CTSF, MTCO2P6, BHLHE41, HIP1, MRPL42P6, GNRHR2, KCNE3, MAB21L3, TRBV27, SORT1, ZNF292, EIF2AK2, KCTD10P1, TRBV11-3, STAT2, CAMK1D, TMEM45A, NIPAL2, NFIB, RP11-1315F8.2, MTCYBP20, FSIP2, LCOR
